# potassium ion import across plasma membrane (GO:1990573)

Organism: Mus musculus
Source: miEAA, GO Annotations indirect mature

microRNAs (105):
mmu-miR-3095-5p, mmu-miR-1927, mmu-miR-33-5p, mmu-miR-466i-3p, mmu-miR-297c-5p, mmu-miR-149-5p, mmu-miR-185-5p, mmu-miR-290a-5p, mmu-miR-466n-5p, mmu-miR-292a-5p, mmu-miR-7b-5p, mmu-miR-365-3p, mmu-miR-3473a, mmu-miR-129-5p, mmu-miR-30e-5p, mmu-miR-1198-5p, mmu-miR-883a-3p, mmu-miR-3110-5p, mmu-miR-511-3p, mmu-miR-669c-3p, mmu-miR-466k, mmu-miR-882, mmu-miR-329-3p, mmu-miR-466q, mmu-miR-466p-5p,
mmu-miR-546, mmu-miR-466m-3p, mmu-miR-466m-5p, mmu-miR-466c-5p, mmu-miR-1942, mmu-miR-1955-3p, mmu-miR-466h-5p, mmu-miR-1195, mmu-miR-1199-5p, mmu-miR-3089-5p, mmu-miR-26a-5p, mmu-miR-1954, mmu-miR-466e-5p, mmu-miR-679-5p, mmu-miR-19b-3p, mmu-miR-194-5p, mmu-miR-1187, mmu-miR-466i-5p, mmu-miR-541-5p, mmu-miR-323-3p, mmu-miR-136-5p, mmu-miR-669m-5p, mmu-miR-466o-5p, mmu-miR-466b-5p, mmu-miR-741-3p,
mmu-miR-362-3p, mmu-miR-324-3p, mmu-miR-466d-5p, mmu-miR-24-3p, mmu-miR-712-5p, mmu-miR-669g, mmu-miR-1943-5p, mmu-miR-383-5p, mmu-miR-410-3p, mmu-miR-467f, mmu-miR-1896, mmu-miR-669b-5p, mmu-miR-466o-3p, mmu-miR-488-3p, mmu-miR-362-5p, mmu-miR-3961, mmu-miR-568, mmu-miR-15a-5p, mmu-miR-664-3p, mmu-miR-466a-5p, mmu-miR-376c-3p, mmu-miR-466f-3p, mmu-miR-804, mmu-miR-679-3p, mmu-miR-5125,
mmu-miR-466j, mmu-miR-298-5p, mmu-miR-5123, mmu-miR-3092-3p, mmu-miR-3097-5p, mmu-miR-344e-3p, mmu-miR-339-5p, mmu-miR-344d-3p, mmu-miR-425-5p, mmu-miR-876-5p, mmu-miR-181a-5p, mmu-let-7b-5p, mmu-miR-466l-5p, mmu-miR-363-5p, mmu-miR-3065-5p, mmu-miR-1931, mmu-miR-34b-5p, mmu-miR-883b-3p, mmu-miR-340-5p, mmu-miR-124-3p, mmu-miR-709, mmu-miR-3471, mmu-miR-706, mmu-miR-223-3p, mmu-miR-297b-5p,
mmu-miR-873a-5p, mmu-miR-9-5p, mmu-miR-190a-5p, mmu-miR-703, mmu-miR-297a-5p
